Disease: congenital-onset Steinert myotonic dystrophy
Species: Homo sapiens
Database: GenCC gene-disease validity submissions
Identifier: MONDO:0035646

Genes (1):
- DMPK (DM1 protein kinase): supportive (autosomal dominant, Orphanet) PMID:31326502
